Organism: Homo sapiens
Source: Enrichr library Enrichr Libraries Most Popular Genes
Set type: genes that appear most often in gene set libraries or data types
Resource: http://amp.pharm.mssm.edu/Enrichr

Genes (112):
CLDN9 ZNF469 SACK1A ZNF430 SIK3 PRR9 ATAD3B TM4SF20 FER1L6-AS1 RNF103 STK16 PVRIG KCTD19 SLC6A17 HIPK3 MAGEB6 BEX4 CCNQ NLGN2 SLC1A2 VGLL3 SOST ID2 SACK1D KRT15
ADTRP TMEM18 CDCA8 RXRG IL33R FAM182A KLHL13 EVI2A ZNF324 RGS8 SRD5A3 SLC25A37 AZI2 RIN1 UBE3B PEX13 TRPC7 OR5AC1 C1QTNF12 OR5AC2 TESK2 ETV7 TMEM161A MMS22L ANXA2P2
PTAR1 SLC28A3 CDR2 HSFX1 DDX11L8 TTLL1 H3-5 TNFRSF11A MAP3K11 TEC FGFR2 OSR2 FIRRM MIDN OR2B2 DDX11 ZNF404 WLS CSTL1 SMOX CEP164 ZBTB41 SLC35D2 ZMYND19 MBOAT1
HOXC13 FTHL17 INS FANCA KLHL20 TLCD1 TUBA4B MINDY4B RNF145 LCE3D PPP1R27 FBXL16 DNAJC30 CTC1 ETV4 ABCG5 FBXO15 DHRS12 BARX1 EPHA7 C5orf52 PCDHGA2 SIGLEC8 PCDHAC2 ZNF577
GBA1 TESK1 MKX ACVR2A DSE NANOS1 DYNLT4 SLC61A1 ZDHHC16 FADS1 B9D2 EIF2AK1

Gene list: Tissue Protein Expression from ProteomicsDB
